Organism: Homo sapiens
Source: Probes & Drugs

Targets (7):
- CASP7 (caspase 7): biochemical pActivity 4.6
- CASP1 (caspase 1): biochemical pActivity 4.6
- KDM4E (lysine demethylase 4E): biochemical pActivity 4.6
- CYP3A4 (cytochrome P450 family 3 subfamily A member 4): biochemical pActivity 4.4
- MAPK1 (mitogen-activated protein kinase 1): biochemical pActivity 5.6
- HPGD (15-hydroxyprostaglandin dehydrogenase): biochemical pActivity 4.8
- ALDH1A1 (aldehyde dehydrogenase 1 family member A1): biochemical pActivity 4.65

Compound: PRENYLETIN
